# Basolateral amygdalar nucleus, posterior part

Organism: Mus musculus
Source: Enrichr library Allen Brain Atlas
Set type: genes expressed above or below the brain average in a brain structure
Resource: http://www.brain-map.org/

Up-regulated or higher (301):
A1cf, Abhd14b, Abhd16a, Acvr2a, Adnp, Aff3, Agpat5, Ambra1, Angptl3, Ap2m1, Apom, Arfgap3, Arhgap1, Armc8, Arsa, Ascc2, Ash1l, Atp6v1a, Auts2, B4galt3, B4galt6, Bbs7, Blcap, Bmp4, Brd7,
C12ORF57, C17ORF49, C19ORF43, C1ORF86, C21ORF2, C2ORF73, C4ORF33, Cables1, Cacna1b, Cbl, Cbr1, Ccdc148, Ccdc54, Cd1d1, Cd68, Cdh4, Cdh7, Cdyl, Cep55, Cfap251, Chchd6, Chek1, Chka, Clec1b, Cmbl,
Cnih3, Col4a1, Colgalt1, Commd4, Cox6b2, Cpt1c, Crat, Csf3r, Cyb5b, Dab2ip, Dalrd3, Dcn, Ddost, Dio3, Dmtf1, Dnaja1, Dnajb12, Dsc3, Ebna1bp2, Edar, Edn3, Eef1e1, Efna1, Egfl8, Eif2ak3,
Eif2b2, Eif2b4, Ensa, Epha3, Epm2a, Epn2, Ess2, Etnk2, Exosc2, F11r, F7, Fam120c, Fam149b, Fam162a, Fancg, Fat1, Fbf1, Fbxl6, Fbxo46, Fem1a, Fgr, Fstl3, Gabra2, Galk2, Garin5a,
Gas1, Gins3, Glod4, Glt8d1, Gmeb1, Gmip, Gmpr2, Gpr85, Gstz1, Haus8, Heatr1, Hemk2, Hic1, Hif1a, Hip1, Cpd, Hook1, Hpcal1, Ikbkb, Ilf2, Ipo13, Irx6, Kcng1, Elk1, Kcnv2,
Kctd4, Kctd6, KIAA0020, KIAA1598, Klhl26, L2hgdh, Lag3, Ldaf1, Lhfpl1, Lima1, Llgl2, Lmo7, Lpar3, Lpcat3, Lrrc41, Lrrc45, Lrrn4cl, Ltn1, Lypd1, Maco1, Macrod2, Mamstr, Matn2, Mbtd1, Mc2r,
Mdc1, Mdfic, Meaf6, Med23, Mis18bp1, Mkln1, Mmrn2, MORC2, Mpdz, Mrps31, Mrps6, Nectin1, Negr1, Neo1, Nfyb, Nkain2, Noc2l, Nr2f1, Nras, Nsun5, Nudt14, Ocrl, Odad3, Otof, Otol1,
Otulinl, Pag1, Parp14, Patz1, Pbx2, Pcf11, Pcgf1, Pcsk9, Pde6d, Pde9a, Pex5, Phkb, Pik3r5, Plaur, Plcz1, Plscr3, Ccn3, Podnl1, Polr3h, Ppfia2, Ppp4r3b, Prelid3b, Prkci, Prkcsh, Rax,
Prpf39, Prr3, Ptprc, Ptprk, Ptrh2, Ptx3, Pyy, Qtrt1, Rab43, Rbck1, Rbm15b, Rbm26, Rcor1, Riok3, Rmnd1, Rnase6, Rnd3, Ror1, Rpa1, Rps6ka2, Rps6ka4, Rpusd1, Rreb1, Rxfp3, Rxrb,
Samd7, Sbsn, Scn11a, Sec16a, Sh3bp1, Siglecg, Slc10a7, Slc17a4, Slc1a1, Slc35a4, Slc39a11, Slc4a10, Slc52a2, Slc68a1, Slc9a4, Slx4, Snrnp27, Snx12, Spg11, Spink8, Ssr3, Syce3, Syt17, Taf1a, Taf9,
Tarm1, Tbc1d19, Tbcd, Tbx20, Tceal5, TCTE3, Polk, Tent5a, Tex10, Tfdp1, Tfpt, Tgfb3, Thap2, Thbs3, Thoc3, Thra, Tmed4, Tmem100, Tmem11, Tmem138, Tmem39a, Tmem9, Tnni3k, Tnr, Traf7,
Trhr, Trim56, Trpc4ap, Trpc5, Ttc14, Ube2q1, Ubiad1, Usp10, Usp24, VN1R4, Wsb2, Wt1, Wtip, Wwox, Xpo7, Yme1l1, Zc3h14, Zcchc3, Zdhhc21, Zfp346, Zfp560, Zfp593, Zfp652, Zfp706, ZNF395,
Zxdc

Down-regulated or lower (300):
Angpt4, Adora2a, Ddx59, Incenp, Ddx11, Hvcn1, Cd109, Apeh, C6ORF118, Plcd1, Ppy, Gstcd, Tm9sf4, Erich1, Zfp276, Mill2, Sult6b1, ZNF566, Shcbp1, Map3k6, Hal, Urod, Crppa, Wdpcp, Cd3g,
Epyc, Asgr2, Pphln1, Zfhx4, Hormad1, Sema7a, Gulp1, Ces4a, Pappa2, C9ORF69, Tchp, Pglyrp2, Klk14, St6gal1, Ncoa4, Tbx2, Isl1, Myl12b, Il17rc, Cib1, Pank2, Arhgef15, Dennd4b, Nog, Ripply2,
Mtrf1l, LOC102723903, Mrpl24, Sord, FAM127A, Trmt11, Fabp12, Sclt1, Sardh, Lgi3, Col11a2, Itgb1, Pcbd1, Prr11, Metrn, Ttbk2, Pptc7, SLC35E2B, Cmpk2, Timm8a1, Tstd2, Pknox1, Fkbp9, Fam163a, OR3A3,
Pmp22, C2cd4a, Zdhhc16, Pde8a, Mkrn3, Trim68, Fastkd3, Cryba4, Scrn2, Pla2g4a, Mtm1, ZNF251, Mkrn2, Nrip2, Mrgprx1, ZNF444, Scgn, Pacsin3, Tdrd1, Disp1, Akap12, Spata3, Hivep1, Prnd, Otop3,
Efhd1, Mettl21a, Pdyn, Agtrap, Slc39a2, Usp42, Plaat1, Lrrc3c, LOC100129924, Stk24, Cldn12, Tshb, Sema5b, Mmp3, Zic5, Tnfsf13b, Rpe65, Trim31, Slc26a3, B4galt4, Gngt1, Cyp27a1, Lipm, Zc4h2, Il10ra,
C16ORF52, Paqr7, Bean1, Fut9, Slc5a9, Plod1, Rbm27, Phactr4, Amdhd1, Plin3, Kntc1, Higd1c, Kcnip4, Fam162b, Aifm1, Nfatc1, Tpsg1, Csf2ra, ZNF726, Slc25a15, Tmem185b, Awat2, Ptgfr, Rcbtb2, Tmprss5,
Plcxd2, Dcx, Pld5, Rasa4, Med8, KIAA2018, Or1l8, Dnajc5g, Dnajc5b, Golgb1, Gemin7, Pappa, Zdhhc22, Suv39h2, Ripk2, Lsm5, Pex13, Gdf2, Plin5, Slc8a3, Carns1, Fam169a, Fam170b, Kyat1, Lif,
Plin4, Irf7, Kctd8, Lingo4, C2ORF49, Fancc, Chpt1, Slc9a8, Serpinf1, Mbip, Hpse, Map4k2, Chrne, Barhl1, Ube2u, Peds1, Itfg2, Igsf3, C20ORF141, Mitd1, C20ORF173, Slain2, Marveld3, Cfh, Tspan12,
Or52h1, C14ORF80, Akr1b10, Wbp2nl, Bcl6b, Lrrtm2, Tst, Slc12a3, Pgm3, Pip5kl1, Rasip1, Mcm8, SERPINB1, Tcf7l1, Ntn4, Reep4, Septin7, Pias3, Cd14, Zbtb39, Mgst2, Golph3l, Kirrel2, Hoga1, Lpo,
Eef1akmt2, Plekhg6, Ttpa, Msl1, Bet1, Cmklr2, Stk33, Ltc4s, Nmral1, Nop10, Deptor, Nbas, Rnf8, Carmil1, Arhgef10l, Bsnd, Mob3b, Nt5e, CLCA4, Or10q1, Dnajc19, Colec11, Prdx1, Tspan8, Aldh9a1,
Rab44, Coxfa4l2, Tmbim4, Ptgds, Glra1, Zfp608, Awat1, Dnmt3b, Slc12a8, Dek, Pex7, Sfr1, Gch1, Kcnh8, Thnsl1, Cyp2r1, Myf5, Pdcl2, Ankdd1b, Or4e2, Casq2, Dtwd2, Ldlrad3, Jup, Tmem52,
Ms4a7, Trip6, Gpr139, Pkn2, Mul1, Tmx3, Grhl2, Acvr2b, Art3, Cd164l2, Vwf, C12ORF73, Klk6, Rgs9bp, Tmem151b, Itpr3, HIST2H3A, Anxa4, Psmg2, Itga3, Prom2, Prpsap2, Haus4, Anxa5, Ube2v2
